Gene list: intrahepatic bile duct development
Species: Danio rerio
Database: FishEnrichr library Phenotype GeneRIF Predicted zscore
Set type: genes predicted for the term from their co-expression with genes already linked to it

Genes (56):
- agt (angiotensinogen)
- aldh8a1 (aldehyde dehydrogenase 8 family, member A1)
- angptl6 (angiopoietin like 6)
- anxa4 (annexin A4)
- apoc1 (apolipoprotein C1)
- ar (androgen receptor)
- bmp2a (bone morphogenetic protein 2a)
- cat (catalase)
- cdo1 (cysteine dioxygenase, type I)
- cldn15lb (claudin 15-like b)
- cobl (cordon-bleu WH2 repeat protein)
- cxcl11.8 (C-X-C motif chemokine ligand 11, tandem duplicate 8)
- cyp27b1 (cytochrome P450 family 27 subfamily B member 1)
- dhrs9 (dehydrogenase/reductase 9)
- dio1 (iodothyronine deiodinase 1)
- dio2 (iodothyronine deiodinase 2)
- enc3 (ectodermal-neural cortex 3)
- erbb3a (erb-b2 receptor tyrosine kinase 3a)
- erbb3b (erb-b2 receptor tyrosine kinase 3b)
- esr2b (estrogen receptor 2b)
- f10 (coagulation factor X)
- fgf19 (fibroblast growth factor 19)
- foxa2 (forkhead box A2)
- furina (furin, paired basic amino acid cleaving enzyme a)
- gamt (guanidinoacetate N-methyltransferase)
- gcgra (glucagon receptor a)
- gpx4a (glutathione peroxidase 4a)
- hamp (hepcidin antimicrobial peptide)
- hnf1ba (HNF1 homeobox Ba)
- hsd17b4 (hydroxysteroid 17-beta dehydrogenase 4)
- igf1 (insulin like growth factor 1)
- igf2a (insulin like growth factor 2a)
- ihha (Indian hedgehog signaling molecule a)
- kcng4b (potassium voltage-gated channel modifier subfamily G member 4b)
- leg1.1 (liver-enriched gene 1, tandem duplicate 1)
- leg1.2 (liver-enriched gene 1, tandem duplicate 2)
- lrp5 (low density lipoprotein receptor-related protein 5)
- met (MET proto-oncogene, receptor tyrosine kinase)
- myo1b (myosin IB)
- nr5a2 (nuclear receptor subfamily 5, group A, member 2)
- onecutl (one cut domain, family member, like)
- pllp (plasmolipin)
- rbp4 (retinol binding protein 4, plasma)
- rdh1 (retinol dehydrogenase 1)
- sdc2 (syndecan 2)
- shbg (sex hormone-binding globulin)
- slc26a2 (solute carrier family 26 member 2)
- slc2a2 (solute carrier family 2 member 2)
- slco1d1 (solute carrier organic anion transporter family, member 1D1)
- soat2 (sterol O-acyltransferase 2)
- sod1 (superoxide dismutase 1, soluble)
- st3gal7 (ST3 beta-galactoside alpha-2,3-sialyltransferase 7)
- tm4sf4 (transmembrane 4 L six family member 4)
- tm4sf5 (transmembrane 4 L six family member 5)
- tnr (tenascin R (restrictin, janusin))
- ttpa (tocopherol (alpha) transfer protein)
